Organism: Mus musculus
Source: MSigDB 2026.2.Mm, GO biological process

Members (455):
Vps35 Apc Nfkb1 Nherf1 Bbs4 Nek4 Tle5 Lzts2 G3bp1 Rnf43 Amer3 Wls Mitf Lrp1 Usp46 Lgr4 Kremen1 Xiap Potefam3a Rnf14 Plekha4 Aspm Asb3 Mdfi Cdk14
Pygo2 Wnt1 Hic1 Mir15a Csnk1g3 Sfrp4 Trabd2b Nog Wnt10a Cdh2 Tmem170b 2210016L21Rik Asb15 Cd44 Atp6v0c Wnt3 Sdc1 Gpc5 Usp47 Csnk1g2 Ifrd1 Caprin2 Tbl1xr1 Egfr Adgra2
Shisa2 Wnk2 Ppm1b Mir135a-1 Dkkl1 Shisa6 Smarca4 Wnt5b Lbx2 Mir135b Tle7 Rbms3 Hnf1b Frmd8 Stk4 Rnf146 Ube2b Fam53b Sulf1 Yap1 Wnt7a Sfrp5 Ppp2ca Mir29b-1 Dkk3
Tbx18 Tmem237 Atp6ap2 Cpe Dab2ip Fzd2 Nfatc4 Myoc Reck Nkd2 Wnt9b Abl1 Mir196a-1 Fuz Mir135a-2 Ifrd2 Rapgef1 Csnk1g1 Bmp2 Nlk Chd8 Wdr20 Gsk3a Crbn Fzd6
Folr1 Lrrk1 Mir195a Ppm1n Foxl1 Kpna1 Snx3 Axin2 Egr1 Ccnyl1 Siah1a Dact3 Pkd1 Peg12 Wnt11 Sox30 Usp8 Celsr1 App Nppa Notch1 Trpm4 Klf15 Rnf220 Znrf3
Fzd9 Tiam1 Otulin Ppp2r3a Ldb1 Lats2 Kctd1 Dact1 Arl6 Mir182 Celsr3 Mdfic Dlx3 Pbxip1 Mir20a Tcf7l1 Tpbgl Etv2 Fermt1 Fgfr2 Fzd3 Ift20 Rspo2 Grb10 Mdk
Egf Ttc21b Gli3 Hmga2 Rbpj Gsk3b Cyld Prkn Dvl2 Csnk1a1 Gata3 Vangl2 Mesd Tle6 Dcdc2a Mest Rps12 Fzd10 Amer1 Rack1 Tle3 Ccne1 Amer2 Sostdc1 Wnt10b
Dvl3 Nle1 Pin1rt1 Enpp1 Depdc1b Lmx1a Dkk4 Spin1 Emd Ubac2 Strn Scyl2 Tmem131l Ccdc88c Wnk1 Ctnnd2 Sox10 Invs Smad3 Hdac2 Vps4b Ddb1 Hnf1a Tsc2 Ednrb
Pfdn5 Ddx3x Tpbg Lypd6 Ror2 Pin1 Tmem88 Daam2 Sost Shisa3 Wdr48 Edn1 Fgfr3 Jade1 Abl2 Tmem9 Frat2 Vgll4 Jrk Sall1 Rspo4 Wnt2 Celsr2 Bcl7a Wnt4
Sema5a Atp6v1c2 Tsku Rspo1 Tlr2 Cav1 Ptk7 Bbip1 Ccn3 Nkd1 Limd1 Porcn Tnks2 Krt6a Ruvbl2 Mapk14 Gsdma3 Sox2 Mir200a Grhl3 Wif1 Plpp3 Apc2 Nkx2-5 Lgr6
Fzd5 Grem1 Macf1 Zranb1 Wnt16 Siah2 Sbno1 Apcdd1 Smad7 Mcc Tle4 Gli1 Mir154 Ccar2 Ext1 Mks1 Lect2 Prickle1 Fgf10 Dkk1 Tmem278 Fzd8 Hesx1 Sfrp1 Wdr20rt
Abcg2 Dixdc1 Col1a1 Mir27b Bcl9l Tmem132a Rac1 Sdhaf2 Gnaq Nphp4 Fermt2 Ddit3 Spef1 Ctnnbip1 Zbed3 Siah1b Wnt7b Six3 Ryk Fgf2 Eda Tgfb1 Stk3 Tnks Csnk1d
Cdh3 Gpc4 Cmah Lgr5 Cdh1 Sulf2 Tmem67 Mir221 Wwox Wnt8b Wnt5a Nrarp Sox4 Vcp Ilk Frzb Myc Ctdnep1 Wnt3a Klf4 Foxd1 Hdac1 Wnt8a Draxin Kank1
Rab5a Bambi Axin1 Lats1 Gpc3 Cthrc1 Stk11 Nxn Dapk3 Ccn4 Cdon Ift80 Nphp3 Mir222 Lrp4 Ptpro Tert Mir32 Shh Zfp703 Col6a1 Fgf9 Fzd1 Tmem98 Pygo1
Mir196a-2 Tcf7l2 Frat1 Pkd2 Creld2 Amfr Btrc Hsp90b1 Cela1 Ptpru Tmem196 Cby1 Ep300 Dkk2 Ankrd66 Rnf213 Spin4 Sox9 Ppm1a Tle2 Cxxc4 Scel Itga3 Otud5 Sfrp2
Wwtr1 Lrrk2 Isl1 Notum Apoe Ankrd6 Sox13 Src Mir106b Wnt9a Ruvbl1 Mbd2 Klhl12 Tmem198 Dvl1 Tle1 Fzd7 Psen1 Med12 Kremen2 Bicc1 Foxo3 Cdc73 Ednra Hm629797
Wnt2b Gskip Dlx5 Ctnnb1 Tmem64 Csnk2a1 Snai2 Lrp6 Sox17 Mad2l2 Mir93 Foxo1 Mllt3 Bmal1 Usp34 Mir200b Bcl9 Fzd4 Barx1 Jup Ndp Gid8 Tcf7 Thra Map3k1
Lef1 Gsc Mesp1 Snai1 Lmbr1l Drd2 Hhex Mir224 Lrp5 Cul3 Zeb2 Disc1 Ccnd1 Ccdc134 Smad4 Mamdc4 Adnp Wnt6 Rac3 Rspo3 Tax1bp3 Prdm15 Csnk1e Ubr5 Pitx2
Ccny Epm2a Dab2 Alpk2 Ror1

Gene list: GOBP_WNT_SIGNALING_PATHWAY
Wnt signaling pathway
Exact source: GO:0016055
